Organism: Schizosaccharomyces pombe
Source: PomBase single-locus phenotype annotations

Genes whose perturbation gives this phenotype (1):
- ptn1 (phosphatidylinositol-3,4,5-trisphosphate3-phosphatase Ptn1): ptn1delta (deletion, Substance quantification) PMID:15249580

Phenotype: normal cellular phosphatidylinositol-3-phosphate level
A cell phenotype observed in the vegetative growth phase of the life cycle in which the amount of phosphatidylinositol-3-phosphate measured in a cell is normal (i.e. indistinguishable from wild type).
Identifier: FYPO:0006489
Synonyms: normal cellular phosphatidylinositol-3-phosphate level during vegetative growth; normal cellular PI(3)P level; normal cellular PI-3-P level
Parent terms: is a normal level of substance in cell during vegetative growth
